duct
Homo sapiens, Harmonizome dataset GeneRIF Biological Term Annotations

Set type: biological term
Association: gene-biological term associations from literature-supported statements describing functions of genes
Measurement: association by literature curation

Genes (176):
IL18, PDPN, NEDD4L, F3, KRT14, HOXB7, CD24, ENTPD2, APOB, NPHP1, LHX1, MMP9, ENPP3, KRT16, TYMP, AMHR2, F2RL1, ROS1, XDH, ADRA1A, TLR4, NCAM1, FOLR1, TRPV4, CDKN1A,
WNT9B, BEST1, PTEN, FHIT, MMP19, CLDN1, FASLG, SLC4A1, HHIP, CLU, ANO1, INS, BMI1, MAPK3, EGFR, HOXA11, AMH, GJA1, TP73, REG1A, P2RY2, KRT77, CDH1, GCG, S100P,
HGF, AICDA, PXN, SMAD4, ADAM12, MARVELD2, LDLR, MALAT1, SSTR2, TBX2, KRAS, SOX9, MIR200C, FSCN1, BEST2, SSTR5, AQP2, HOXA10, TP53, MMP2, APOE, SCTR, ASPH, DSPP, PRTN3,
AVPR2, SMAD3, RPSA, PAX2, HMGA2, GALNT3, PNPLA3, SGK1, KDM4A, DIRAS3, KRT5, PELP1, BEST4, CAV1, BSG, MAX, TNK2, SCNN1G, SCNN1A, OCLN, BRAF, GSK3B, POSTN, ESR2, GSTP1,
PIK3CA, CTNNB1, CTNNA1, MYH11, TP63, SLC43A2, MYC, HES1, GOLM1, PPARG, ABCC4, EZH2, SLC2A2, PLAG1, BEST3, HMGA1, SLC5A5, TBX4, INSM1, CX3CL1, WNT7A, JUP, PYCARD, ITGAV, ATP6V1A,
MSLN, RAB11FIP5, WNT5A, L1CAM, MNT, SST, CA9, SHH, RHOA, WWOX, RAB11B, UCHL1, CCR2, PTGFR, MUC4, TGFB1, CCL2, PDX1, CFTR, PROM1, CREB3, CCND1, IL6, MMP7, SLC22A13,
GNAS, FOXA2, EBAG9, HNF1B, VTCN1, AR, MUC1, CD40, ESR1, IGF2BP3, SDC1, TFF3, ERBB2, GUCA2A, MEN1, TXN, FAS, CDKN2A, NEUROG3, NOTCH2, PAX8, PBX1, ITGB6, PTGS2, MUC6,
WNT4
